Bothrops bilineatus smaragdinus: curated Gene Ontology annotations
Source: UniProt-GOA
Evidence codes: EXP inferred from experiment

A2-type glycerophospholipase activity (molecular function, GO:0004623)
- P0DUN5 (Basic phospholipase A2 Bbil-TX): enables, EXP PMID:23509754

extracellular region (cellular component, GO:0005576)
- P0DUN5: located in, EXP PMID:23509754
